Organism: Sus scrofa
Source: Gene Ontology annotations
Aspect: biological process
Evidence codes: IEA electronic annotation

Genes annotated directly (1):
- KIF14 (kinesin family member 14): involved in, IEA

GO term: cerebellar granular layer structural organization
The process that contributes to the act of creating the structural organization of the cerebellar granule layer. This process pertains to the physical shaping of a rudimentary structure. The granular layer is the innermost layer of the cerebellar cortex. This layer contains densely packed small neurons, mostly granule cells. Some Golgi cells are found at the outer border. Granule neurons send parallel fibers to the upper molecular layer, where they synapse with Purkinje cell dendrites. Mossy fibers from the pontine nuclei in the white matter synapse with granule cell axons, Golgi cell axons and unipolar brush interneuron axons at cerebellar glomeruli in the granule cell layer.
Identifier: GO:0021685
Synonyms: cerebellar granular layer structural organisation
Parent terms: is a anatomical structure arrangement; part of cerebellar granular layer morphogenesis; part of cerebellar cortex structural organization
